GO term: CD40 receptor complex
Species: Macaca mulatta
Database: Gene Ontology annotations
Description: A protein complex that contains at least CD40 (a cell surface receptor of the tumour necrosis factor receptor (TNFR) superfamily), and other signaling molecules.
Identifier: GO:0035631
Parent terms: is a plasma membrane signaling receptor complex
Aspect: cellular component
Evidence codes: IBA biological aspect of ancestor; IEA electronic annotation

Genes annotated directly (1):
- CD40 (CD40 molecule): part of, IBA; IEA

Genes annotated directly: part of, IEA (7):
BIRC2, HTRA2, RNF31, TRAF2, TRAF3, TRAF5, TRAF6
